Organism: Homo sapiens
Source: miEAA, miRTarBase mature

microRNAs (1):
hsa-miR-98-5p

microRNA set: SCHIP1
